# DLX1 human tf ARCHS4 coexpression

Organism: Homo sapiens
Source: Enrichr library ARCHS4 TFs Coexp
Set type: genes whose expression correlates most with the named gene across public RNA-seq samples
Resource: http://amp.pharm.mssm.edu/archs4

Genes (299):
RP11-475I24.1, LRRC40, KBTBD6, PRMT2, KLC1, TCAF1P1, HDAC2, RBBP4P1, ARX, ZFP37, NKX2-1, GPRASP2, CHD7, AC004951.5, EID1, UBXN7, FXYD6, SYT11, CBX5, TIA1, RP11-17M15.2, INA, NIPSNAP1, AASDHPPT, RBM18,
EPHA5, LHX6, TBCB, MEAF6, CDK5R1, PCDHB9, SLC6A1, RBM4B, PTPRO, FAM241B, TUBB4AP1, SP9, RP11-15K19.2, IP6K2, MARCHF5, CH17-472G23.1, TTC3, TAF7, HMGN1P4, DLX6, DLX5, GAD2, RRAGB, ZCCHC12, RP11-599B13.6,
KLHDC2, CAPRIN1, SNX4, DBN1, CRMP1, KLF7, TP53BP1, CHCHD6, RAB2A, LANCL1, CCNE2, CSRNP3, PKIA, DDX5, TUBB2B, FAM218A, ACTG1P11, CELF3, GABARAPL2, PCDHGB6, TUBB, NLGN3, POU3F3, ANKRD46, BNIP3P1,
CTD-2012J19.2, DYNC1I2, DLL1, ZNF606, RP11-577H5.5, EIF4G2, GDAP1L1, NRXN3, RP11-613M10.8, FAM110B, DTD1, TCF12, ZNF610, ST8SIA5, EIF4EP2, RP11-522B15.6, GSX2, PLPPR2, PGAP1, MARCHF6, SERINC1, SLITRK6, C8orf33, RP11-262H14.5, ACTL6B,
KLHL13, PCDHB2, PCDHA2, MAGED2, ZNF454, RO60, RAB3A, TUBA1A, PDZRN4, PPP2CA, PAFAH1B3, SFTA3, NXPH1, LCORL, GDAP1, RTN3, WSB1, KIFAP3, ZNF627, NAP1L3, RTN1, NDUFA5, PFN2, TPGS2, CSDC2,
BLCAP, MORN4, TRO, JPT1, PDE1A, CD200, PNMA1, ELAVL4, PAK5, NARF, STMN1, VSTM2A, PPP1R1C, ZNF708, HCRT, MACROH2A2, RP11-208G20.2, MAP2, CKB, TUBB2BP1, ACTG1P2, KLHL7, LHFPL3, GSTA4, RP11-329A14.1,
ATP6V1A, APBB1, FOXG1, ENO2, ATL1, TUBB3, TAGLN3, BRD3, ZNF300, NECAP1, YWHAQ, BTF3L4, RP11-403B2.10, NREP, HTATSF1, LY6H, RND3, WASF1, NCBP2, CEP170P1, DHPS, UBQLN2, ATXN7L3B, TRIM26BP, NOL4L,
PAPSS1, ZNF558, RAB33A, TCF4, FAM185A, CADM1, REM2, DPF1, GRIA1, PPP2R1A, CRB1, MOAP1, SNTG1, DNAAF2, ASCL1, CACFD1, MATCAP1, AKAP7, GPHN, CDH2, PCDHGB7, GOT2P2, FNBP1L, NOL4, TUBB2A,
ARL4D, ZNF254, ACTG1, MINDY3, RP11-195F19.5, PJA1, FEZ1, SARAF, ACTR1A, ATP6V0A1, MAGED4B, MAGEL2, ZSCAN9, RAB1A, LYSMD1, DPYSL5, REEP1, ZNF138, GPR151, WDR47, SLC32A1, GNG2, CNOT7, ATAD1, CTB-50E14.5,
RCN2, C17orf100, H3-3B, PNMA8A, RANBP6, TERF2IP, HNRNPR, MRFAP1L1, AMZ2P1, HSDL1, FAUP2, MLLT11, PIK3R3, ZNF8-ERVK3-1, RBFOX2, GET1, SOX4, ZC2HC1A, USP11, ATP6V0E2, GRIA4, TRIM2, MAGED4, MBIP, CTD-2537I9.19,
RUFY2, C14orf132, TRIM36, PCBP4, HSF2, SMARCE1, CTNNA2, ZNF91, BMERB1, SSBP2, MAGED1, PLS3, LMO1, PRPSAP2, HNRNPK, CXADR, C18orf32, SVOP, FSD1, PCDHB15, RIMKLB, SLC16A14, PARP2, ZNF821, LHX8,
SOX11, PDE6D, RP11-768G7.1, LRRC27, PID1, CEP170, CTD-3138B18.4, PSPHP1, NUDT11, ZNF268, STX7, LRRC7, TMEM35A, ARMCX3, GAD1, SOX6, NGRN, CCNJ, ATAT1, KMT2E, SLITRK1, SRP9, JAKMIP2, OAZ2
